Organism: Bos taurus
Source: Gene Ontology annotations
Aspect: biological process
Evidence codes: IEA electronic annotation

Genes annotated directly: involved in, IEA (6):
- EMILIN2 (elastin microfibril interfacer 2)
- DUOX1 (dual oxidase 1)
- MMRN2 (multimerin 2)
- GRN (granulin precursor)
- EMILIN1 (elastin microfibril interfacer 1)
- CYBA (cytochrome b-245 alpha chain)

Further genes annotated to more specific terms (1):
PGC

GO term: positive regulation of defense response to bacterium
Any process that activates or increases the frequency, rate or extent of defense response to bacterium.
Identifier: GO:1900426
Synonyms: activation of defence response to bacteria; activation of defence response to bacterium; activation of defense response to bacteria; positive regulation of defence response to bacteria; positive regulation of defence response to bacterium; positive regulation of defense response to bacteria
Parent terms: is a positive regulation of response to biotic stimulus; is a positive regulation of defense response; is a positive regulation of response to external stimulus; is a regulation of defense response to bacterium
Regulates: positively regulates defense response to bacterium
Child terms with annotated genes: positive regulation of antibacterial peptide production (1)
